Organism: Homo sapiens
Source: MSigDB 2026.2.Hs, Human Phenotype Ontology

Members (70):
ADAMTS3, ANOS1, APCDD1, APOE, AR, AXIN2, AXL, CCBE1, CCDC141, CDSN, CHD7, COL17A1, CYB5A, CYP17A1, DHX37, DSC3, DUSP6, EPS8L3, FAT4, FEZF1, FGF17, FGF8, FGFR1, FLRT3, FSHB,
GATA4, GJB2, GJB6, GNRH1, GNRHR, HLA-DRA, HR, HS6ST1, ITGB4, KCTD1, KISS1, KISS1R, KRT74, LHB, LIPH, LPAR6, LSS, MAP3K1, NR0B1, NR5A1, NSMF, ORC6, PPP2R3C, PROK2, PROKR2,
PSMB8, RPL21, SEMA3A, SEMA3E, SNRPE, SOX10, SOX9, SPRY4, SRA1, SRY, TAC3, TACR3, TBX3, TP63, VAMP7, WDR11, WT1, WWOX, ZBTB20, ZFPM2

Gene list: HP_ABNORMALITY_OF_THE_AXILLARY_HAIR
Abnormality of the axillary hair. Abnormality of the growth of the axillary hair. Axillary hair is part of the secondary sexual hair, which normally ensues during puberty. [https://orcid.org/0009-0006-4530-3154]
Exact source: HP:0100134
